Transcription factor: ZNF711 (ZFX family zinc finger ZNF711)
Species: Homo sapiens
Database: ChEA3 tissue library, breast
Content: genes co-expressed with the factor in samples of this tissue

Co-expressed genes (300):
RP6-24A23.6, IRS4, CRYGD, MIB1, LIN28B, RAVER2, CALCB, TET1, HOXD13, DIPK2A, NFIB, EPB41, SEPTIN3, AMOT, PAXBP1, DASS-161H22.6, U2SURP, ADAM11, MS4A12, HLTF, KNTC1, ST13, COCH, KLHL23, CDC7,
BEND4, SERTAD4, ZNF24, POU4F1, HOOK1, IGF2BP1, RP11-703I16.2, MBTD1, PRR14L, ZNF260, ZNF664, LRCH2, USP34, PRL, FUBP1, LRP6, MEX3A, MYSM1, ZNF680, ARL5B, CEP192, TTC3, AFDN, GPRIN2, ZBTB33,
OTUD3, ZNF146, ZNF507, MTHFD2, BCLAF1, TXNDC16, ZMYM4, LATS1, ZNF33A, SLC25A36, CCDC181, MYEF2, PRKAB2, DDX17, STRN, BRWD3, RBM12B, DENND11, UBN2, LRRC8B, PHF10, ZNF518A, GPBP1L1, JADE3, ZNF736,
DLG3, RFX3, SOS1, CCDC14, PIK3C2A, HOXB9, DUSP9, GPR50, ZNF254, PTBP2, HEY1, DYRK2, CRACD, BTAF1, CCSAP, ZNF92, PEX1, SF3B1, POF1B, SERBP1, SCML2, ZNF84, ZBTB41, KLHL24, ZNF107,
TOPBP1, RLIM, ZCCHC12, MED23, RBBP4, TIA1, AMER1, RIMKLB, TMLHE, CPAP, IMPACT, PREPL, OGT, TCERG1, CPSF6, HOXB6, ATP6V1G2-DDX39B, PTAR1, ZNF33B, RNF138, ZBTB44, CPSF1P1, OR2A5, TUB, MACROH2A2,
ZNF184, HEATR5B, TPR, ALMS1, DNMT3B, GSTM3P1, EFCAB7, HP1BP3, PRAME, RPRD1A, HOXD11, MTNAP1, MARCHF6, SUPT20H, ETNK1, FNBP1L, AC243734.1, EXPH5, IQCB1, ZNF138, QSER1, ATAD2B, PUM2, EPCAM, SUDS3,
DDI2, ADAMTS1, ZNF514, STAG1, REPS1, FAM199X, KIAA1549, CCNT2, SASS6, ZFP62, PPP2R3A, VGLL4, OXR1, HORMAD1, MPDZ, ANKRD46, MDN1, KRIT1, GRHL1, SMARCA5, MATR3, SENP6, SPECC1L, CEBPG, CCP110,
GMPS, HELZ, ICE1, ABCA5, ZNF280A, MARCHF7, ALKAL1, TRIM60P18, ZRANB2, TAF4B, RNF152, ZMYM2, SCAF8, ANO5, PTPN4, HBS1L, ZNF644, ONECUT2, TRMT11, BTBD8, CABP7, TOP2B, AFTPH, LRRCC1, TMTC4,
CEP350, RANBP2, DNAH14, POGK, PCMTD2, IGLVIVOR22-1, HAUS6, YES1, FOCAD, WEE1, AC007557.5, BAZ1B, ADD2, C21orf91, SLC25A27, SP3, LIG3, TASOR2, RYK, DHX36, ZNF140, ANKRD17, ZBED4, DYRK1A, ZNF449,
CREB1, GABPA, IFNA11P, TRPS1, STRBP, SPAG9, SLIT2, SH3YL1, ZDHHC21, TUBE1, MTMR3, NEMP1, CCK, RNF169, ATL2, AC079781.5, NET1, PURB, ZFP3, UTS2R, CASP8AP2, SINHCAF, KLHL9, LRPPRC, USP54,
NF1, RSRC2, FANCL, LONRF1, CMTM4, SMC5, NUP160, WAPL, MSH6, CEP95, PPP1R9A, SMG1, PROSER1, SPAST, RB1CC1, DGKH, PRKD3, CEP295, GTF3C3, NINL, ZNF326, ASH1L, KIDINS220, NSD3, PDIK1L,
RNF13, CCNJ, FAM184A, XRN1, SP1, SUGP2, PDE7A, BIRC6, RALGAPA1, RBM33, RAB11FIP4, MSH2, LTN1, PCDHB3, C2CD5, AC009237.2, ZMYND11, DICER1, ZDHHC23, TRMT13, TC2N, SLC7A3, TSPYL4, FEM1B, VANGL2
